D-serine
Homo sapiens, DSigDB

Evidence: PubChem bioassay activity

Targets (1):
- EHMT2 (euchromatic histone lysine methyltransferase 2): Potency 11.9173 uM
